Organism: Homo sapiens
Source: miEAA, miRTarBase mature

microRNAs (4):
hsa-miR-142-3p, hsa-miR-186-5p, hsa-miR-27b-3p, hsa-miR-301a-3p

microRNA set: CEP192
